# GOBP_LIPID_EXPORT_FROM_CELL

Organism: Homo sapiens
Source: MSigDB 2026.2.Hs, GO biological process

lipid export from cell

Members (40):
- ABCC4 (ATP binding cassette subfamily C member 4 (PEL blood group))
- ACSL4 (acyl-CoA synthetase long chain family member 4)
- AGT (angiotensinogen)
- AGTR1 (angiotensin II receptor type 1)
- BMP6 (bone morphogenetic protein 6)
- C1QTNF1 (C1q and TNF related 1)
- CRH (corticotropin releasing hormone)
- CRHR1 (corticotropin releasing hormone receptor 1)
- CRY1 (cryptochrome circadian regulator 1)
- CRY2 (cryptochrome circadian regulator 2)
- CYP19A1 (cytochrome P450 family 19 subfamily A member 1)
- DAB2 (DAB adaptor protein 2)
- ECRG4 (ECRG4 augurin precursor)
- EDN1 (endothelin 1)
- GAL (galanin and GMAP prepropeptide)
- GALR1 (galanin receptor 1)
- GDF9 (growth differentiation factor 9)
- GHRL (ghrelin and obestatin prepropeptide)
- IL1B (interleukin 1 beta)
- INHBA (inhibin subunit beta A)
- KCNK9 (potassium two pore domain channel subfamily K member 9)
- KCNQ1 (potassium voltage-gated channel subfamily Q member 1)
- LEP (leptin)
- MIF (macrophage migration inhibitory factor)
- MYB (MYB proto-oncogene, transcription factor)
- NKX3-1 (NK3 homeobox 1)
- NMB (neuromedin B)
- NOS2 (nitric oxide synthase 2)
- OXT (oxytocin/neurophysin I prepropeptide)
- P2RX4 (purinergic receptor P2X 4)
- PLA2G10 (phospholipase A2 group X)
- RETN (resistin)
- SAR1B (secretion associated Ras related GTPase 1B)
- SPP1 (secreted phosphoprotein 1)
- SURF4 (surfeit 4)
- TAC1 (tachykinin precursor 1)
- TNFRSF11A (TNF receptor superfamily member 11a)
- TNFSF11 (TNF superfamily member 11)
- TSPO (translocator protein)
- WNK4 (WNK lysine deficient protein kinase 4)

Exact source: GO:0140353
